Organism: Homo sapiens
Source: Harmonizome dataset DISEASES Text-mining Gene-Disease Association Evidence Scores 2025
Set type: disease
Association: gene-disease associations from automated text-mining of biomedical literature
Measurement: association by text-mining

Genes (933):
NF2, TRAF7, SMARCB1, SMARCE1, SSTR2, PGR, TERT, MN1, CD34, NF1, TP53, KLF4, CDKN2A, SUFU, SST, IDH1, POLR2A, GFAP, AKT1, CD99, NAB2, PIK3CA, EGFR, SYP, CD99L2,
MGMT, MEN1, STAT6, EPB41, EPB41L3, RDX, PTCH1, MTOR, MSN, CD68, PTEN, LZTR1, CTNNB1, ATRX, BRAF, OLIG2, PRL, PIK3CG, IDH2, SHH, ARMC5, PIK3CD, PIK3CB, ENO2, BAP1,
EZR, BCL2, CDKN2B, CDH1, ESR1, POMC, MYC, TCHP, ERBB2, CCND1, IGF1, PECAM1, SOX10, DCAF1, EWSR1, SSTR1, CD1E, CD1A, CD1B, EGF, MMP9, H3-3B, SIRAL1, NDRG2, MIA2,
MDM2, SMO, SSTR5, SMARCA4, KIT, PDGFRB, CD274, YAP1, TGFB1, CDK4, PCNA, CD1C, FOLH1, AP1B1, FOXM1, CD1D, IGF2, CD44, LATS1, MYCN, H3C12, WNK2, PBRM1, NCAM1, PDGFRA,
MMP2, HIF1A, BRCA1, KRT7, TMEM97, ALK, SOX2, H3C13, PTGDS, ARID1A, GAPDH, H3-4, H3-5, CD163, KRAS, PXDNL, PXDN, CD8A, PROM1, GLI1, FGF2, KIAA1549, NES, PDGFB, CASP3,
KDR, PRKAR1A, PDCD10, NRAS, PTK2, SRC, CHGA, HOXA6, WRN, IL6, H3-3A, PTCH2, ALB, TP73, CEACAM5, SSTR3, EZH2, CDKN2C, NKX2-1, CDH2, STAT3, BIRC5, ACTB, ATM, CD4,
LATS2, FN1, GNA11, PTPRC, CDK6, CHEK2, CA9, CDC50B, VIM, FLT1, INS, CR1, TSC2, MAP2K1, SLC2A1, AMOT, MME, KRIT1, JUN, SSTR4, MAPK3, MET, TNF, HOXA9, RAD54L,
GNAQ, TIMP3, WT1, CCM2, CR2, IGF1R, POU5F1, PIK3C3, MAMLD1, NTRK1, MIB1, CDKN1B, MCM6, ARID1B, RELA, ZEB1, PARP1, CKS2, OR5AC2, KRT20, CD276, MSH2, HRAS, PYGO1, GH1,
TBX19, NOTCH1, IFNA2, SDC1, AR, CDH17, MLH1, CTLA4, SPP1, RET, MLLT10, ITK, BAALC, IFNA1, CREBBP, KLK3, BEND2, NFKB1, RASSF1, CD79A, CRP, BANF1, MYOG, DLK1, RB1,
GSK3B, RPS6KB1, GLI2, KDM5C, CALB2, RBFOX3, HDAC9, CSH1, ERBB3, AKAP12, CAMTA1, KDM6A, PTPRJ, CREB1, MAL2, IFNG, DSP, CDC42, IL1B, TYR, CXCL12, IFNA13, IFNA5, CSH2, CLDN1,
MAP3K3, BRCA2, BAX, EGFL6, IFNA7, IFNA14, IFNA16, IFNA21, IFNA6, IFNA8, IFNA10, SETD2, MCM7, TGFA, SAV1, MUC4, IFNA4, S100B, TIMP1, SNAI1, AFP, GOLGA6A, IFNA17, AKT3, WWTR1,
MSH6, GNAS, ARID2, FGFR1, TFE3, BCL6, PAX8, RASL10A, NANOG, GH2, CXCL8, CLDN7, FOS, RHOA, MKI67, DICER1, SMARCA2, EP300, SSX2, RASA1, CDKN1A, NDRG4, CXCR4, SUZ12, AXIN1,
PRDM2, PTPRZ1, SNAI2, TOP2A, SFRP1, ABL1, ANXA5, MEDAG, PTGS2, GLI3, GAS2L1, SNED1, ERBB4, PLAU, PRKACB, TEAD1, BMI1, C11orf65, IL13RA2, PRKACA, GAN, NOTCH2, PIK3R1, SPARC, F3,
ALPL, ZIC1, ABCG2, VGLL4, COMMD3-BMI1, APOE, FOXR2, TNFRSF8, PRKACG, ROS1, PDCD1, BCL2L1, IL10, CCNA2, PDPN, IGFBP3, DDX3X, MTDH, THBS1, BICRA, HSP90AB1, FGF9, GSTP1, KIF11, PMS2,
NTHL1, CCNB1, MUTYH, HSP90AA1, MYB, FGF10, TDO2, KRT5, DRC8, ZIC5, IL2, AVP, E2F1, EPCAM, FUS, LGALS3, EPHA2, CDK1, DNMT1, FGF7, GHRH, CCK, CALD1, CD207, PTTG1,
UPK3A, CCN2, FUT4, PXN, IDO1, S100A5, FGF4, SSR2, PENK, FLT3, SDHB, CSF1R, TLE1, SMAD4, GAST, MITF, FGF6, RECQL4, CCL2, KMT2A, POLE, CDK2, SDHD, FGF3, CASP8,
HNF4A, TXNDC16, FGFR2, FGF17, MTAP, SMARCC1, AMOTL2, FGF5, TLE2, HGF, PTPN11, SMARCC2, MUC5B, ZEB2, DAXX, CDX2, FGF22, FGF20, PAX5, SLC7A1, FGF18, FGF8, FGF16, CTSD, IGFBP2,
KMT2D, FOXP3, NDRG3, CCNL2, ACE, HCFC1, CADM1, FBLN2, CD5, GNB1L, MCM5, L1CAM, TG, CLU, BCR, CTSB, ALAD, GRP, H3C2, MYOD1, CSF2, RIC8A, FSCN1, TLE3, NTSR1,
CCND2, PDCD1LG2, TFRC, ABCB1, SDHC, NDRG1, PTN, SPTBN1, BRAP, KRT8, CHEK1, F2, CDKN3, VIP, PGF, DIO3, MCM4, MMP14, NUSAP1, GADD45A, CRYM, NUTM1, FECH, GATA3, STK11,
CCN1, ETV6, JAK2, AIP, EZHIP, FGFR3, PRKCA, ENG, SLC2A3, NPM1, EIF4EBP1, CAV1, IHH, HOXA7, S100A6, GSTM1, IGF2BP1, PLAUR, FGF13, CYCS, INMT, SERPINE1, KMT2C, GNRH1, CCNA1,
SPN, GFER, PLAT, ASXL1, TTR, NOP58, OTX2, CASP9, BMP4, ZIC2, CD19, HSPA4, CSF1, YWHAE, EIF1AX, PLG, KATNAL2, LRIG2, TMEM35B, FABP7, HSPB1, VWF, ALDH1A1, AXL, EPAS1,
CA12, SLC7A5, BDNF, DNAH8, KDM1A, LOC102723407, IGFBP7, ITGB1, PHETA2, MUC1, LMO1, GCG, TWIST1, SOX9, MAPK1, EPB41L2, GRPR, NKX2-2, NGF, BRD4, IL4, NTS, FOXD2, TMEM127, B2M,
NCOA2, NEK9, TSC1, MSI1, CTSS, PDLIM2, EIF2AK3, SSX1, KIF23, RECQL, VTN, RGPD3, MCM3, FASLG, NOP10, WWC1, BARD1, AIF1, PAX3, FOLR1, SNCA, NOTCH3, HDAC1, DKC1, AGAP2,
MAPT, INSR, TIMP2, CENPF, FLCN, AKT2, ELAVL1, CA2, ANO1, ZIC4, XRCC1, MOB1A, AURKA, ETS1, GHR, LUZP4, CDH5, APP, PRKDC, RACGAP1, AQP1, DVL1, CKAP4, STK4, HEY1,
MAML2, RUNX1, POTEF, DNTT, RAF1, MCL1, MTRR, ENAM, LEP, BRD7, TJP1, UBE2C, NTRK2, CDC73, PLCG1, CTAG1B, SCRIB, COL5A1, SCGN, CA4, CD33, SEMA3A, H3C3, MTR, EIF4E,
EHMT2, IFNB1, HAVCR2, SERPINA1, RAD50, DCX, SPIRE2, PDE11A, LRRC4, STAT1, GJA1, ENC1, KRT19, CDK5R1, GPT, AKT1S1, CD86, KCNJ13, EIF4A2, EPO, CCKBR, MDM4, S100A4, NHP2, LEF1,
SSX4, CREM, NTRK3, CXXC5, B3GAT1, FRAT1, SPRED1, KITLG, RAD51, FH, CD38, DNMT3A, SATB2, TEAD4, CFLAR, KDM5D, MMP1, PATJ, TUBB3, MYBL1, HPX, SLCO6A1, MAP2, SMAD2, CUL3,
OGA, P3H4, VIPR1, TTC28, MPO, NRG1, BMP2, EPHA1, DAAM2, ESR2, MSLN, TK1, XIAP, SSX4B, GPR161, FASN, IL1A, PTH, KRT18, FAT1, WNT5A, NGFR, LAMC1, NAPSA, MAPK7,
PAK1, FOXO3, MYH14, MMP3, EPHA3, POLD1, PALB2, CRH, TAOK1, SMAD3, PGM1, VHL, PLXDC2, CYP19A1, TGFB2, TAC1, ODC1, PLK1, ZIC3, ICAM1, ITGAM, STAT5A, ALPP, RUNX2, OGN,
ANKRD1, CLTCL1, POSTN, TFPI2, LOX, TP63, FOXO1, PTPN14, TCF12, HOXA10, CSPG4, SNU13, KAT2B, NR3C1, YWHAH, SLC12A2, HSPB2, QKI, CCKAR, GPM6B, STAT5B, RPS6KB2, PAX6, STK24, UCHL1,
PPM1D, IL13, TSPO, HSPB3, PDGFA, DNMT3B, KIF7, PPARG, AXIN2, ISLR2, BARHL1, TRH, SALL4, CEBPA, NPY, GRB2, MYBL2, MBP, HMGA2, H4C6, CREB3L2, SDHA, SMARCD1, RPL37A, H2AX,
IGFBP1, AURKB, DAPK1, NRP1, OGT, PIK3R2, RICTOR, CHKA, DLC1, TERF1, GSE1, IRS1, ANXA2, TACC1, KIF20A, CLDN5, HMGN5, LTBP3, LRP5, JAG1, VEGFC, KBTBD4, ILK, ERCC2, CXCL10,
GPC3, KLF2, YY1, DHH, AHR, CXCL13, USP8, SETD1A, SHBG, MC1R, AGO2, FGF1, APAF1, EIF4A1, MSH3, ST8SIA2, MTHFR, TLR4, MAGED4, CANX, KIF15, PGK1, EIF3C, EPB41L1, PLCB4,
LDHA, C10orf53, CALM3, CD24, EDN1, FAM131B, MMUT, BECN1, H2AC20, RSPH14, MEIS1, H2AC18, SRP72, WNT2, TNIK, CXCL16, CA14, CD80, MAGEA1, GAB2, TGFBR2, VIT, CTCF, S100A9, LTBP2,
CSNK1A1, LGI1, BIN1, SGK1, PPY, CALML3, ARID4B, CALML5, FAT3, MAGED4B, MRC1, FBXW7, IL15, XRCC3, LARGE1, CLDN6, PRND, KCNH6, CALML4, CALML6, DMD, ALCAM, CD28, MMP7, PGRMC1,
QRICH2, GDNF, FOSB, VIPR2, PIWIL1, ST6GAL2, MEF2C, CD47, TAGLN2, ANGPT2, ZC2HC1C, TNFRSF10B, HIF3A, HOXB7, FOXP1, HHIP, SS18, GZMB, SP1, SEMA4D, FAAH, CD9, RPTOR, PDGFD, FXYD3,
CSF3, C1orf122, HOXA5, NOP56, FOXR1, DKK1, SLC35G2, ERCC4, CCL5, S100A1, ELN, CCNB2, PATZ1, YWHAZ, MMP16, BSG, LAP3, NCOA3, BCHE, BTRC, EDNRA, CSTA, CDKN1C, PHF10, DPF1,
CYSLTR2, WNT3A, DDX42, KIF14, TBP, MB, CAPN2, GATA2

Gene set: Meningioma
A central nervous system cancer that are manifested in the central nervous system and arise from the arachnoid cap cells of the arachnoid villi in the meninges. (Human Disease Ontology, DOID_3565)
